Organism: Gallus gallus
Source: Gene Ontology annotations
Aspect: biological process
Evidence codes: IEA electronic annotation

Genes annotated directly (1):
- CLU (clusterin): involved in, IEA

GO term: positive regulation of neurofibrillary tangle assembly
Any process that activates or increases the frequency, rate or extent of neurofibrillary tangle assembly.
Identifier: GO:1902998
Synonyms: positive regulation of neurofibrillary tangle formation; up regulation of neurofibrillary tangle assembly; up regulation of neurofibrillary tangle formation; up-regulation of neurofibrillary tangle assembly; up-regulation of neurofibrillary tangle formation; upregulation of neurofibrillary tangle assembly
Parent terms: is a positive regulation of inclusion body assembly; is a regulation of neurofibrillary tangle assembly
Regulates: positively regulates neurofibrillary tangle assembly
